Astrocyte
Homo sapiens, Enrichr library Jensen TISSUES

Set type: genes or proteins expressed in a tissue or cell type
Resource: http://tissues.jensenlab.org/

Genes (25):
ZNF660, ASCC1, ATP6V0A2, CD164, TXNRD1, EIF2S3, ZGRF1, PKM, SACS, APOBEC3H, CSNK1G3, DNM2, NEMF, CXCL11, CXCR3, SNAP47, KIAA1549L, MACIR, HOOK3, AHNAK2, PGM1, TRIM6, ATG16L2, MTDH, FRMD5
